Organism: Mus musculus
Source: Gene Ontology annotations
Aspect: biological process
Evidence codes: IDA direct assay; IMP mutant phenotype

Genes annotated directly (2):
- Emilin1 (elastin microfibril interfacer 1): involved in, IMP (occurs in aortic valve; part of aortic valve morphogenesis; occurs in myofibroblast cell) PMID:25056700; IMP (occurs in aortic valve cusp; part of aortic valve morphogenesis; occurs in fibroblast of cardiac tissue) PMID:25056700
- Trem2 (triggering receptor expressed on myeloid cells 2): involved in, IDA (occurs in microglial cell; occurs in striatum; occurs in striatum) PMID:29407460

Further genes annotated to more specific terms (230):
Tarm1, Slc4a2, Fgr, Adora2a, Glmn, Klhl22, Rc3h1, Tnfsf18, Gpnmb, Dlg1, Prkcd, Nfkbid, Cd200, Cnr2, Cd69, Tnfrsf14, Clnk, Tigit, Il4i1, Tyrobp, Dtx1, Cd86, Sox11, Hspb1, Hmgb3,
Lilrb4a, Pla2g5, Btla, Il2ra, H2-Aa, Dapl1, Nr1d1, Gclc, Prnp, Pla2g2f, Tmx1, Cd37, Ubash3b, Socs6, Zc3h12a, Fn1, Ptpn2, Mad1l1, Vsir, Fcgr2b, Gper1, Tyro3, Tnfrsf21, Foxj1, Ctla4,
Cd274, Tnfaip3, Gal, Mertk, Parp3, Pdgfa, Fbxo7, Dusp3, Cbfb, Pde5a, Cebpb, Btk, Tff2, Lgals1, Lst1, Socs5, Spn, Ptpn6, Pglyrp1, Cd24a, Btn2a2, Bpi, Tafa3, Ceacam1, Cd300a,
Runx3, Bcl6, Pdgfra, Pdcd1lg2, Pla2g2d, Sdc4, Foxp3, Il4ra, Shh, Cdkn2a, Cd200l1, Zc3h12d, Socs1, Lrfn5, Zc3h8, Bmp4, Cd80, Havcr2, Lgals9, Pglyrp3, Adgrf5, Hlx, Id2, Cx3cl1, Bank1,
Ascl2, Cst7, Anxa1, Mapk3, Cd300lf, Skint2, Prdm1, Csk, Erbb2, Tmem131l, Ptpn11, Cd200l2, Casp3, Atm, Prkg1, Scrib, Cd276, Hmgb1, Rabgef1, C1qtnf1, Ufl1, Flt3, Grn, Axl, Tnfsf4,
Lag3, Usp5, Siglech, Ctsg, Pdgfb, Pag1, Zbtb7b, Ldlr, Src, Pf4, Lgals3, Cnr1, Fgl2, Mdk, Cygb, Prdx2, Tnfaip8l2, Tnfrsf13b, Ripor2, Cd9, Il20rb, Fgl1, Il10, Xcl1, Lax1,
Twsg1, Il2, Stat5a, Clec4g, Sh2b3, Fer, Alox12, Tbc1d10c, Peli1, Tgfb1, Crtam, Slfn1, Sftpd, Dlg5, Ywhag, Samsn1, Ihh, Arg1, Pkn1, Itch, Lrrc32, Fbxo38, Ifnb1, Nrarp, Marchf7,
Gp5, Zfp608, Smad7, Vtcn1, Fyn, Gimap5, Rc3h2, Prkaa1, Nr1h3, Tspan32, Prkar1a, Il4, Pibf1, Ptpn22, Gnrh1, Milr1, Rhbdd3, Scgb1a1, Sfrp1, Cd84, Gimap3, Gli3, Apoe, Hfe, Loxl3,
Fam76b, Laptm5, Clec12a, Syt11, Serpine2, Runx1, Pdcd1, Zfp35, Vsig4, Pglyrp4, Cbl, Inpp5d, Cblb, Tbx21, Adamts18, Pawr, Irf1, Pglyrp2, Cd44, Cd74, Jak3, Ildr2, Rag2, Arg2, Fas,
Lyn, Ndfip1, Enpp3, Ido1, Dusp22

GO term: negative regulation of cell activation
Any process that stops, prevents, or reduces the frequency, rate or extent of cell activation.
Identifier: GO:0050866
Synonyms: down regulation of cell activation; down-regulation of cell activation; downregulation of cell activation
Parent terms: is a negative regulation of cellular process; is a regulation of cell activation; is a negative regulation of multicellular organismal process
Regulates: negatively regulates cell activation
Child terms with annotated genes: negative regulation of leukocyte activation (213); negative regulation of platelet activation (16); negative regulation of astrocyte activation (3); negative regulation of endothelial cell activation (1); negative regulation of hepatic stellate cell activation (2)
